Organism: Homo sapiens
Source: Probes & Drugs

Targets (5):
- MAL12: biochemical pActivity 4.22
- MAL62: biochemical pActivity 4.22
- F3 (coagulation factor III, tissue factor): cellular pActivity 10.27
- MAL32: biochemical pActivity 4.22
- SIRT5 (sirtuin 5): biochemical pActivity 4.4

Compound: ECHINOCYSTIC ACID
